# GO0015301 anion:anion antiporter activity

Organism: Mus musculus
Source: miEAA, miRWalk GO mature

microRNAs (11):
- mmu-let-7b-5p
- mmu-miR-15a-5p
- mmu-miR-181a-5p
- mmu-miR-190a-5p
- mmu-miR-24-3p
- mmu-miR-26a-5p
- mmu-miR-297a-5p
- mmu-miR-324-3p
- mmu-miR-541-5p
- mmu-miR-758-3p
- mmu-miR-7b-5p
